Organism: Homo sapiens
Source: ChEA3 tissue library, liver
Content: genes co-expressed with the factor in samples of this tissue

Co-expressed genes (300):
ZNF416, ZNF17, CCDC89, ATP7A, USP44, POP1, NEK7, CDK15, STAG1, ZNF175, RP11-863K10.4, SMIM43, SEMA7A, RP11-366M4.11, BCAT1, AREL1, THAP12, RP11-173A8.2, MSANTD4, GALNT5, FNBP1P1, EPG5, SYNC, SAMTOR, RGS20,
SNX18P7, COL12A1, VIRMA, KCTD4, PCDHGA11, AC026348.1, HTR7P1, FBN1, RECK, CNRIP1, MAP6D1, DSTYK, C8orf88, LAYN, FAM20B, COL1A2, RASA1, HMGN1P8, DDX20, GALNT10, AC006987.4, LRRC17, ZNF425, MOXD1, IARS1,
NIPAL3, TMEM237, ELOCP19, SHANK1, PIANP, CABCOCO1, IFT80, RP11-454L9.2, CCDC80, SRGAP2D, RP11-598P20.3, MARVELD1, SACS, DCDC2B, TASOR, GLT8D2, PKDREJ, RPL7AP10, TWSG1, NRK, XRN2, GTPBP8, WDR47, SOCS5, DKK3,
ZNF398, FRMD6, DNAI3, PHF6, LTBP1, FSTL1, LDB1, WAPL, NID2, RP11-686D22.7, TMEM240, LARS1, CPSF2, RP11-381E24.1, AP2B1, NXPE3, C8orf48, PYGO1, CEP97, ZNF772, RP11-339B21.8, FKTN, DNAJC13, GALNT7, ZNF639,
FZD6, WDR35, CCDC136, LRRN4CL, ALDH1L2, BEND6, SMIM10, TP53BP1, TFCP2, VWA5A, SEPTIN11, R3HCC1L, FOXD1, PCDHGA12, FAP, ANKRD61, ZNF805, CD248, SEC22C, GOPC, C11orf87, PPM1AP1, NLRP10, CHRM2, WNT5B,
CTC-250P20.1, SHC3, ABCC1, RP11-529A4.4, SLFN12, LTBP2, XPO4, TAF4B, GTF3C4, PKD2, BTBD8, BAZ1B, ZKSCAN4, TMEM14EP, PICALM, ZNF45, F2RL2, ATP11B, ZSCAN26, RGS17, HK1, INSYN2B, ZSCAN20, RP11-989E6.13, EXOC4,
NKAPD1, PCDHGB5, EDIL3, EPHB2, SMARCAL1, NEFH, ZNF469, RFXAP, CARNMT1, TRIP12, ACAP2, TCEAL7, SYT11, AC011330.5, ZNF256, EPS15, CTHRC1, DPY19L2, CNPY4, BTBD1, PXDN, ADAM9, FOXL1, MTX3, ARL6,
ZSCAN9, NBN, HLTF, TRERF1, TEX10, TIMP2, ZNF229, NAA50, ZNF324B, CLIC4, CSDC2, EPRS1, PDCL, DDR2, HOXB5, OXCT1, RP4-714D9.4, RAB23, STX2, ANO4, EIF3EP1, GNA12, LRRC8C, FZD1, XRCC5,
RP11-95I19.2, CEND1, TAF2, POLR3F, CTD-2514C3.1, ZKSCAN8P1, FBXO30, LXN, DPY19L2P1, ZNF197, ANKRD13C, FSBP, RIF1, ANKRD42, FAM131B, PAPPA, NBAS, COL1A1, WNT5A, MFN1, GTF2F2, NALF1, KIF13A, ANKIB1, CLTC,
PARVA, CLIP3, ZNF551, TMEM168, ZNF418, SLC25A21, PAMR1, GEMIN8P4, CHPF2, KBTBD8, EEF1B2P3, SMARCAD1, ZNF304, GJA1P1, MICAL2, ZBTB6, OSBPL3, PIH1D2, SLC71A2, LBH, NACAD, DPP8, NIBAN2, UBASH3B, PMS2,
ANAPC1, AMMECR1, BTRC, BDKRB2, PGBD1, RP11-529F4.1, TFRC, GDF11, KATNAL1, TSPYL5, OXSR1, ZNF594, KREMEN1, PAFAH1B1, SKIC3, B3GNT9, EFEMP2, DSEL, ZNF543, RHOQP1, RIBC1, MAP1A, ARSJ, POLR2M, NUP153,
LOXL2, CCDC160, ITM2BP1, ATM, RP11-479I16.2, AP3B1, LPAR1, ZNF134, TWIST2, WDFY1, RAD51B, SEMA3C, ACTR8, TMEM35A, TPBG, DHX9, ZNF227, SOX15, NTM, SEPTIN2, CCP110, NEK11, ITPRID2, RP11-12J10.3, TBC1D20

Transcription factor: ZNF132 (zinc finger protein 132)
